Organism: Rattus norvegicus
Source: Rat Genome Database, Mammalian Phenotype annotations

Genes whose perturbation gives this phenotype (3):
- Clcn6 (Cl-/H+ antiporter 6): PMID:24006081
- Ctns (cystinosin, lysosomal cystine transporter): PMID:35695380
- Ren (renin): PMID:21242461

Phenotype: decreased urine creatinine level
a reduced amount of creatinine in the urine compared to the normal state
Identifier: MP:0011471
Synonyms: reduced urine creatinine level
Parent terms: is a abnormal urine creatinine level
